# REACTOME_REGULATION_OF_CDH1_FUNCTION

Organism: Homo sapiens
Source: MSigDB 2026.2.Hs, Reactome pathways

Regulation of CDH1 Function

Members (60):
- ACTA1 (actin alpha 1, skeletal muscle)
- ACTA2 (actin alpha 2, smooth muscle)
- ACTB (actin beta)
- ACTC1 (actin alpha cardiac muscle 1)
- ACTG1 (actin gamma 1)
- ACTG2 (actin gamma 2, smooth muscle)
- ADRM1 (ADRM1 26S proteasome ubiquitin receptor)
- BANP (BTG3 associated nuclear protein)
- CBLL1 (Cbl proto-oncogene like 1)
- CDH1 (cadherin 1)
- CTNNA1 (catenin alpha 1)
- CTNNB1 (catenin beta 1)
- CTNND1 (catenin delta 1)
- CTSB (cathepsin B)
- CTSL (cathepsin L)
- CTSS (cathepsin S)
- DNM2 (dynamin 2)
- EPS15 (epidermal growth factor receptor pathway substrate 15)
- FYN (FYN proto-oncogene, Src family tyrosine kinase)
- JUP (junction plakoglobin)
- MDM2 (MDM2 proto-oncogene)
- MTBP (MDM2 binding protein)
- PSMA1 (proteasome 20S subunit alpha 1)
- PSMA2 (proteasome 20S subunit alpha 2)
- PSMA3 (proteasome 20S subunit alpha 3)
- PSMA4 (proteasome 20S subunit alpha 4)
- PSMA5 (proteasome 20S subunit alpha 5)
- PSMA6 (proteasome 20S subunit alpha 6)
- PSMA7 (proteasome 20S subunit alpha 7)
- PSMB1 (proteasome 20S subunit beta 1)
- PSMB2 (proteasome 20S subunit beta 2)
- PSMB3 (proteasome 20S subunit beta 3)
- PSMB4 (proteasome 20S subunit beta 4)
- PSMB5 (proteasome 20S subunit beta 5)
- PSMB6 (proteasome 20S subunit beta 6)
- PSMB7 (proteasome 20S subunit beta 7)
- PSMC1 (proteasome 26S subunit, ATPase 1)
- PSMC2 (proteasome 26S subunit, ATPase 2)
- PSMC3 (proteasome 26S subunit, ATPase 3)
- PSMC4 (proteasome 26S subunit, ATPase 4)
- PSMC5 (proteasome 26S subunit, ATPase 5)
- PSMC6 (proteasome 26S subunit, ATPase 6)
- PSMD1 (proteasome 26S subunit, non-ATPase 1)
- PSMD11 (proteasome 26S subunit, non-ATPase 11)
- PSMD12 (proteasome 26S subunit, non-ATPase 12)
- PSMD13 (proteasome 26S subunit, non-ATPase 13)
- PSMD14 (proteasome 26S subunit, non-ATPase 14)
- PSMD2 (proteasome 26S subunit ubiquitin receptor, non-ATPase 2)
- PSMD3 (proteasome 26S subunit, non-ATPase 3)
- PSMD6 (proteasome 26S subunit, non-ATPase 6)
- PSMD7 (proteasome 26S subunit, non-ATPase 7)
- PSMD8 (proteasome 26S subunit, non-ATPase 8)
- RACK1 (receptor for activated C kinase 1)
- RPS27A (ribosomal protein S27a)
- SEM1 (SEM1 26S proteasome subunit)
- SRC (SRC proto-oncogene, non-receptor tyrosine kinase)
- UBA52 (ubiquitin A-52 residue ribosomal protein fusion product 1)
- UBB (ubiquitin B)
- UBC (ubiquitin C)
- VCL (vinculin)

Exact source: R-HSA-9764561
